# rno-let-7f-2-3p

Organism: Rattus norvegicus
Source: miRDB v6.0
Method: targets predicted by MirTarget, scored from 50 to 100; a score above 80 is most likely real

Predicted targets, score 80 to 90 (75):
Abl1, Akap6, Arap2, Arid4b, Cav2, Cdk1, Chmp1b, Cldn8, Cox15, Creb5, Cript, Csnk1g3, Cyp2b21, Dcun1d4, Dnajc30, Dnali1, Dynlrb2, Egfl6, Eif3e, Etv5, Fermt2, Fnip1, Gabra1, Gcc2, Golph3,
Gpcpd1, Hivep1, Hk2, Hycc2, Inpp5b, Khdrbs3, Klhl7, Lsm14a, Magoh, Mc4r, Mob4, Mpz, Npy1r, Olfml2b, Osbp, Parg, Pcm1, Pdcd10, Phf12, Polr2k, Prickle1, Prkaa1, Prkcd, Prmt8, Ptprh,
Rbl2, Riok2, Sall1, Sgcd, Slbpl, Slc17a6, Slc18a2, Slc30a5, Slc6a4, Smim8, Sox9, Stxbp1, Tbx22, Tek, Thoc2, Tle4, Tram1, Trhde, Trip4, Tuft1, Ube2b, Usp25, Usp42, Vmp1, Zmym6

Predicted targets, score 90 to 100 (56):
- 2700097O09Rikl (RIKEN cDNA 2700097009 gene like)
- Aff4 (ALF transcription elongation factor 4)
- Aifm1 (apoptosis inducing factor, mitochondria associated 1)
- Ark2n (arkadia (RNF111) N-terminal like PKA signaling regulator 2N)
- Art3 (ADP-ribosyltransferase 3)
- Baat (bile acid CoA:amino acid N-acyltransferase)
- Bcl6 (BCL6, transcription repressor)
- C1h6orf120 (similar to human chromosome 6 open reading frame 120)
- Casp8ap2 (caspase 8 associated protein 2)
- Cfl2 (cofilin 2)
- Cnr1 (cannabinoid receptor 1)
- Dagla (diacylglycerol lipase, alpha)
- Ddx21 (DExD-box helicase 21)
- Ebf3 (EBF transcription factor 3)
- Epn2 (epsin 2)
- Ercc3 (ERCC excision repair 3, TFIIH core complex helicase subunit)
- Evi5 (ecotropic viral integration site 5)
- Hmgxb4 (HMG-box containing 4)
- Irx1 (iroquois homeobox 1)
- Kmt2e (lysine methyltransferase 2E)
- Letm2 (leucine zipper and EF-hand containing transmembrane protein 2)
- Lhx2 (LIM homeobox 2)
- Mapk8 (mitogen-activated protein kinase 8)
- Mblac2 (metallo-beta-lactamase domain containing 2)
- Mbnl2 (muscleblind-like splicing regulator 2)
- Mef2d (myocyte enhancer factor 2D)
- Mms22l (MMS22-like, DNA repair protein)
- Mon2 (MON2 regulator of endosome-to-Golgi trafficking)
- Nxt2 (nuclear transport factor 2-like export factor 2)
- Pcdh17 (protocadherin 17)
- Perp (p53 apoptosis effector related to PMP22)
- Plpp3 (phospholipid phosphatase 3)
- Pnisr (PNN interacting serine and arginine rich protein)
- Ppp2cb (protein phosphatase 2 catalytic subunit beta)
- Ppp4r2 (protein phosphatase 4, regulatory subunit 2)
- Pum2 (pumilio RNA-binding family member 2)
- Rab18 (RAB18, member RAS oncogene family)
- Rev3l (REV3 like, DNA directed polymerase zeta catalytic subunit)
- Rgs4 (regulator of G-protein signaling 4)
- Ripk2 (receptor-interacting serine-threonine kinase 2)
- Senp7 (SUMO specific peptidase 7)
- Setsip (SET like protein)
- Sfpq (splicing factor proline and glutamine rich)
- Slc8a1 (solute carrier family 8 member A1)
- Smurf2 (SMAD specific E3 ubiquitin protein ligase 2)
- Snx3 (sorting nexin 3)
- Sort1 (sortilin 1)
- Ssb (small RNA binding exonuclease protection factor La)
- Stard13 (StAR-related lipid transfer domain containing 13)
- Sun1 (Sad1 and UNC84 domain containing 1)
- Tcf7l2 (transcription factor 7 like 2)
- Timp3 (TIMP metallopeptidase inhibitor 3)
- Tnfrsf11b (TNF receptor superfamily member 11B)
- Tob1 (transducer of ErbB-2.1)
- Tspan12 (tetraspanin 12)
- Usp32 (ubiquitin specific peptidase 32)
